Organism: Sus scrofa
Source: Gene Ontology annotations
Aspect: molecular function
Evidence codes: IBA biological aspect of ancestor; IEA electronic annotation

Genes annotated directly (1):
- BMP2K (BMP2 inducible kinase): enables, IBA

Genes annotated directly: enables, IEA (4):
PPP1R12B SBF2 PPP1R12C PPP1R12A

Further genes annotated to more specific terms (85):
- A0A286ZXU0
- A0A4X1U576
- A0A5G2QC63
- A0A5G2QHA0
- AMBRA1
- ANP32E (acidic nuclear phosphoprotein 32 family member E)
- ARPP19 (cAMP regulated phosphoprotein 19)
- B3GAT3 (beta-1,3-glucuronyltransferase 3)
- BMP2 (bone morphogenetic protein 2)
- CDCA2 (cell division cycle associated 2)
- CIP2A (cellular inhibitor of PP2A)
- CNEP1R1
- CRY2
- CTNND1 (catenin delta 1)
- DMPK (DM1 protein kinase)
- ENSA (endosulfine alpha)
- F1RJS7
- F1SFT7
- GNA12 (G protein subunit alpha 12)
- GTF2F1 (general transcription factor IIF subunit 1)
- IGBP1 (immunoglobulin binding protein 1)
- IGFBP3 (insulin like growth factor binding protein 3)
- ITGA1 (integrin subunit alpha 1)
- ITPRID1 (ITPR interacting domain containing 1)
- LMTK2 (lemur tyrosine kinase 2)
- MGAT5 (alpha-1,6-mannosylglycoprotein 6-beta-N-acetylglucosaminyltransferase)
- MYOZ1 (myozenin 1)
- PABIR1
- PABIR2 (PABIR family member 2)
- PHACTR1
- PHACTR2
- PHACTR3
- PHACTR4
- PPME1
- PPP1R10
- PPP1R11
- PPP1R14A
- PPP1R14B
- PPP1R14C
- PPP1R14D
- PPP1R15A
- PPP1R15B
- PPP1R16B
- PPP1R1A
- PPP1R1B
- PPP1R1C
- PPP1R2
- PPP1R26
- PPP1R3B
- PPP1R8
- PPP2CA
- PPP2R1A
- PPP2R1B
- PPP2R2A
- PPP2R2B
- PPP2R2C
- PPP2R3A
- PPP2R3B
- PPP2R5A
- PPP2R5B
- PPP2R5C
- PPP2R5D
- PPP2R5E
- PPP4R1
- PPP4R2
- PPP4R3A
- PPP4R3B
- PPP4R3C
- PPP4R4
- PPP6R1
- PPP6R2
- PRR3 (proline rich 3)
- PTN (pleiotrophin)
- PTPA
- RCAN1
- RCAN3 (RCAN family member 3)
- SLC39A10 (solute carrier family 39 member 10)
- STYX (serine/threonine/tyrosine interacting protein)
- STYXL1 (serine/threonine/tyrosine interacting like 1)
- TESC (tescalcin)
- TIPRL
- URI1 (URI1 prefoldin like chaperone)
- VCAN (versican)
- VRK3 (VRK serine/threonine kinase 3)
- WBP11 (WW domain binding protein 11)

GO term: phosphatase regulator activity
Binds to and modulates the activity of a phosphatase, an enzyme which catalyzes of the removal of a phosphate group from a substrate molecule.
Identifier: GO:0019208
Parent terms: is a enzyme regulator activity
Child terms with annotated genes: phosphatase activator activity (21); phosphatase inhibitor activity (42); protein phosphatase regulator activity (78)
